# adnexa disease

Organism: Homo sapiens
Source: Harmonizome dataset DISEASES Text-mining Gene-Disease Association Evidence Scores
Set type: disease
Association: gene-disease associations from automated text-mining of biomedical literature
Measurement: association by text-mining

Genes (403):
LAX1, PABPN1, DCXR, LTF, CD79A, DOCK8, MBD5, FOXL2, EIF6, FLNA, APPL1, SRCIN1, LYZ, TGM1, PGBD1, DNAJC15, FOXD3, PRMT3, DNAJB1, CD4, MMP7, MYH7, OR5AC2, KNTC1, SHE,
ARIH2, FOXP2, CMA1, GPR148, NOTCH1, MYH6, PCOLCE, UROS, FKBP1C, RNF135, NT5C2, CCL15, LACRT, RNASE3, SEPTIN2, HNRNPC, ABCA12, EIF4E3, PRMT1, CXXC5, PPT1, HSPA4, UBE3B, FAF2, SNW1,
CCL13, FPR1, SCARF2, GPR27, CYP4V2, MUSTN1, TNFRSF1B, BCO1, SYNM, HNRNPA1, COPB2, BIN1, GMEB1, TFAP2A, PKD2L1, NF1, ALS2CL, TPT1, HSPH1, ZMIZ2, HNRNPDL, BTD, LIPA, OPA1, TRH,
KIF21A, MLF1, MMP9, SRSF3, GDF9, MYH2, MAGEA9B, MAGEA9, CA3, AADAC, MRPS22, GJB6, CHST14, NDUFB8, SOX14, SLC12A6, NR2C1, CP, PCP2, EGFR, SST, KRT38, PABPC1, LRIG2, CAMP,
CTLA4, ADH5, CRP, CHST3, AIRE, PRC1, CDIPT, CXXC4, DNAJA1, ACRV1, HMGB2, ALX3, WIPI1, PDIA3, SIRT1, PLA2G2A, TIMP2, MYOG, PAX6, PTER, KAT6B, ZIC4, MMP3, ICAM1, PITX1,
GJB4, AMPD1, MYOD1, FSHR, EDA, CELF1, CADM1, MED12, LCK, GSN, ARHGEF19, CHD7, NIPBL, COX5A, MUC1, OR10T2, RP2, ABHD5, PORCN, PRCD, BBC3, MMP2, RP9, TBX20, HNRNPK,
MYF5, IRF6, ZIC1, HPSE2, PTBP1, FOXP1, DDT, SACS, CDC42, BLTP1, CLDN3, PLXNA1, FUS, NHLRC1, SRSF2, ARHGEF16, IL6R, MMP23B, CRYAA, LTBP3, CR2, BCL9, EHF, TOB1, IKBKG,
TSHR, LSS, ZFPM2, TWIST2, TF, THAP1, LTA, LTBP2, STAB2, FKBP1A, GJB3, NDUFS7, TLR3, REV3L, PIAS1, OXA1L, SMC1A, ALX4, DHX9, HEYL, OR10R2, PIK3R1, OMD, TIE1, KDM6A,
TSPO, NDP, CD34, PRTN3, TTR, AFF2, MASP1, CBS, KMT2B, S100P, HTT, ACKR1, PIGA, PLCH2, GNE, PAX7, VSX1, PDPN, CD59, POMC, ASRGL1, FLAD1, NDUFA5, TNF, IL33R,
PSIP1, FOXC2, CA2, ADAR, KLF5, CSN1S1, DSG3, PNMA2, PMM2, RBP1, CCL20, FBLIM1, PROK2, SEPTIN9, MAP3K20, CST4, CCL4L2, GJA4, NELFCD, CD55, TLR2, CCL4L1, SHOX, STAT6, MECR,
CXCL8, HEY1, PTGDS, MMP8, TOR1A, GCH1, FYN, ST14, SOX2, CASQ2, TG, CASQ1, IFNAR2, CXCL9, RECQL4, CTSG, TSR2, IGFBP5, CSF2, CYP1B1, MYOM1, DRD5, TLR4, C5AR1, ZFYVE1,
LEO1, NCAM1, SRL, CDIP1, GNAL, SLC5A8, DAXX, ESAM, SON, TSR1, SAA1, SNRNP40, PPP1R3C, MMP1, F2R, NDUFV2, PIK3C2A, LORICRIN, FOXC1, ATXN3, CTDP1, LRP5, MS4A1, PITX2, PPP1R12A,
PRSS21, TLK2, RFXANK, AFG3L2, AADAT, MNX1, PIDD1, DNAH8, KYAT1, ENO2, BCAN, CYGB, SRRM1, GSK3B, DCT, HLA-C, ATM, KCNAB2, SDC2, PGR, HMOX2, BANF1, TLR8, SMO, SRY,
FBN2, DYNLRB1, NUP98, CR1, SSTR3, CILK1, TNS1, GALT, MRAP, HLA-DRB1, LMNA, PLA2G10, MUC5B, RUNX1T1, CYP19A1, LATS1, COL7A1, TAF1, IL4, SRSF1, LPL, ATR, CYP2B6, PML, CD68,
UBE3A, CD6, FST, C1QBP, COL17A1, FOXE1, SDHA, PLA2G1B, MUC4, MNT, MB, CREM, PTPRC, MCM8, RBP4, PIP, IFNA2, GAPDH, ZNF77, POLG, IL1B, GOLPH3, MRPL49, SSTR5, FCER2,
TACR1, STAT4, CYP2E1, PER2, BBS1, PANK2, HPSE, KLF4, NFAT5, PAX5, CLCN1, DAND5, SDC1, ITGAM, CALR, TOX, SGK1, FN1, SOX9, RDH11, HSPA8, IL2RA, CCL4, OPTN, HLA-B,
NR3C1, CYP27B1, PAX3
